Heparanase (HPSE)
Therapeutic Target Database, successful target

Gene: HPSE
Synonyms: Hpa1; Heparanase-1; Heparanase 8 kDa subunit; Heparanase 50 kDa subunit; HSE1; HPSE1; HPR1; HPA; HEP protein; Endo-glucoronidase
Class: Glycosylase
EC number: EC 3.2.1.166
Function: Participates in extracellular matrix (ECM) degradation and remodeling. Selectively cleaves the linkage between a glucuronic acid unit and an N-sulfo glucosamine unit carrying either a 3-O-sulfo or a 6-O-sulfo group. Can also cleave the linkage between a glucuronic acid unit and an N-sulfo glucosamine unit carrying a 2-O-sulfo group, but not linkages between a glucuronic acid unit and a 2-O-sulfated iduronic acid moiety. It is essentially inactive at neutral pH but becomes active under acidic conditions such as during tumor invasion and in inflammatory processes. Facilitates cell migration associated with metastasis, wound healing and inflammation. Enhances shedding of syndecans, and increases endothelial invasion and angiogenesis in myelomas. Acts as procoagulant by increasing the generation of activation factor X in the presence of tissue factor and activation factor VII. Increases cell adhesion to the extracellular matrix (ECM), independent of its enzymatic activity. Induces AKT1/PKB phosphorylation via lipid rafts increasing cell mobility and invasion. Heparin increases this AKT1/PKB activation. Regulates osteogenesis. Enhances angiogenesis through up-regulation of SRC-mediated activation of VEGF. Implicated in hair follicle inner root sheath differentiation and hair homeostasis. Endoglycosidase that cleaves heparan sulfate proteoglycans (HSPGs) into heparan sulfate side chains and core proteoglycans.

Drugs by highest clinical status
Phase 1: PG-545 (modulator); Suramin (inhibitor)
Discontinued in Phase 3: Neutralase (modulator)
